Cell type: Pluripotent stem cell, Undefined
Species: Homo sapiens
Database: CellMarker 2.0
Cell Ontology: CL:0002248
Papers: A cell surfaceome map for immunophenotyping and sorting pluripotent stem cells. Molecular & cellular proteomics : MCP 2012 (PMID 22493178) | Optimized surface markers for the prospective isolation of high-quality hiPSCs using flow cytometry selection. Scientific reports 2013 (PMID 23378912) | Identification of unsafe human induced pluripotent stem cell lines using a robust surrogate assay for pluripotency. Stem cells (Dayton, Ohio) 2013 (PMID 23728894) | Spindle Assembly Checkpoint Inhibition Can Resensitize p53-Null Stem Cells to Cancer Chemotherapy. Cancer research 2019 (PMID 30862715) | Transcriptional landscape of myogenesis from human pluripotent stem cells reveals a key role of TWIST1 in maintenance of skeletal muscle progenitors. eLife 2020 (PMID 32011235) | Modeling Human TBX5 Haploinsufficiency Predicts Regulatory Networks for Congenital Heart Disease. Developmental cell 2020 (PMID 33321106)
Tissue: Undefined
Condition: normal

Marker genes (17):
- CD9 (CD9 molecule): experiment (PMID 23728894)
- CDH11 (cadherin 11): experiment (PMID 22493178)
- EFNA2 (ephrin A2): experiment (PMID 22493178)
- EPCAM (epithelial cell adhesion molecule): experiment (PMID 22493178)
- GCTM-2: experiment (PMID 23728894)
- GPC3 (glypican 3): experiment (PMID 22493178)
- ITGA6 (integrin subunit alpha 6): reported as CD49f; company (PMID ); experiment (PMID 22493178)
- KLF4 (KLF transcription factor 4): company (PMID )
- LIN28A (lin-28 RNA binding posttranscriptional regulator A): reported as LIN28; company (PMID )
- NANOG (Nanog homeobox): company (PMID ); experiment (PMID 30862715, 32011235)
- NECTIN2 (nectin cell adhesion molecule 2): reported as CD112; experiment (PMID 22493178)
- PECAM1 (platelet and endothelial cell adhesion molecule 1): reported as CD31; experiment (PMID 22493178)
- POU5F1 (POU class 5 homeobox 1): reported as OCT4; company (PMID ); experiment (PMID 30862715, 32011235, 33321106)
- PRSS50 (serine protease 50): experiment (PMID 22493178)
- SOX2 (SRY-box transcription factor 2): company (PMID ); experiment (PMID 30862715)
- SSEA-4: experiment (PMID 23378912)
- TRA-1-81: experiment (PMID 23378912)
